DNA topoisomerase III-beta-TDRD3 complex
Sus scrofa, Gene Ontology annotations

A protein complex that has DNA topoisomerase type I and RNA topoisomerase activities.

Identifier: GO:0140225
Synonyms: Top3-beta-TDRD3 complex
Parent terms: is a protein-containing complex
Aspect: cellular component
Evidence codes: IBA biological aspect of ancestor; IEA electronic annotation

Genes annotated directly (2):
- TDRD3 (tudor domain containing 3): part of, IBA
- TOP3B (DNA topoisomerase III beta): part of, IEA
